Organism: Mus musculus (genes given as human orthologs)
Source: Harmonizome dataset Allen Brain Atlas Adult Mouse Brain Tissue Gene Expression Profiles
Set type: tissue
Association: gene-tissue associations by differential expression of gene across tissues
Measurement: gene expression by in situ hybridization

High expression (232):
TSPAN13, GPR161, EGLN3, ENTREP2, PDE11A, LACC1, PARM1, NFKBIZ, ERN2, EPHA6, SLC8A1, SLC9A2, GPN1, AASDH, HEBP1, MED24, ROGDI, CTSG, MYADM, MAPK7, ALOX12B, CHRD, FBXW5, CCN3, COBLL1,
ZNF236, XPOT, NDST3, TRPM8, GMPPB, PODNL1, ZNF260, ZRANB3, ANKEF1, PLPBP, NOTUM, GRP, PCSK5, SNX25, UIMC1, HNRNPK, HSH2D, CBR4, ROS1, SSTR4, NR3C2, GPKOW, DIO3, AFG3L2, CRIM1,
BRAF, DDHD2, WARS2, SRPK1, DLGAP1, DIMT1, TRPC4, ATP5MK, DDX54, SERTM1, NDST4, NCBP1, SPINK8, MDM4, CLCN2, BCDIN3D, TMEM200A, RPL22, DARS1, CD40, SLIT3, SKIC8, PRPF39, FIBCD1, TMEM247,
TVP23B, NDEL1, POLA2, BMAL2, POLE4, KSR1, GPD2, NBEA, SLC24A3, NPPC, CLDN23, NPR3, GINS3, AP3B2, TMEM74, PABPC5, SNX30, ZFP90, SLC4A7, NEU3, MAPK8, GRIN2A, IQGAP2, RAB8B, MTMR1,
PTGES3L, BRD9, PTEN, SORBS1, GNG10, JAZF1, BHLHE40, PGAM5, ASH1L, STK38, ELK1, WASHC3, ZHX3, MICAL2, SH3RF1, L3MBTL3, SLC1A1, UBXN2B, PKP2, TMEM167B, CACNG8, ARL15, PTPRG, LYAR, AGBL4,
RBM22, SPRED3, KLK8, DPCD, METTL23, CALN1, PHIP, RGS14, STOM, ZNF648, GRIA2, A1CF, HARBI1, GAPDHS, FAM135B, CDH20, APEX1, NRP1, INSIG2, CNEP1R1, MAPK14, RXFP1, FANCD2, MSTN, FEZF2,
CDCA2, RAB26, TNNT3, RITA1, NSMCE3, GPR21, CHRNA5, ABCE1, ARHGEF28, FOXN2, PRRC1, SLC39A1, NSMCE4A, PPP1R15B, IPO11, TRDMT1, ECD, KNSTRN, MAN1A1, KPNA3, GALNT9, PLPP6, LUZP2, API5, FCRL1,
CBLB, FLAD1, VPS26A, ATP6V1G2, SIPA1L3, TXNDC15, RIPOR1, JPH1, TNRC6C, TUB, LYSMD4, PFKFB4, RAP2A, ADCY9, COL20A1, RCHY1, TCEAL5, ZDHHC23, MMP16, ZBTB33, ABI1, PTPRU, PITX1, CPSF6, DSCAML1,
NUCKS1, NEUROD6, CSTF2T, ARPC5, RSF1, CNKSR2, DOCK4, COQ8A, PIBF1, CACTIN, GOSR1, HNRNPUL2, GRIA1, ALAS1, GMPR2, DGKG, ZNF706, LCT, KRT82, PRADC1, SDHB, PDHA1, EHHADH, ROCK1, CYB5R1,
ZBTB16, CCDC169, ST6GALNAC3, GTF2H4, EPHA5, MATN2, LNX2

Low expression (232):
SLCO1B3 WDFY4 SACK1E TCEAL7 C5orf46 RRAD OR7A17 DOK7 C1orf50 DNAH7 SPATC1L KYAT1 DCK TREX2 VWA5B2 MARVELD3 ANO6 ENDOG NCAPG PATE2 TMC7 PHEX STRA13 SCGB3A1 OOSP2
MEFV SPATA20 ZNF205 ZNF516 GRIA4 PLAAT1 CLCA4 PAPPA ANXA5 NAT8 SPRYD7 S100A6 TNIP3 TMEM45A TAFA4 MYOM2 MRGPRG OGFOD3 SCN10A PIERCE1 DOCK11 CYTIP BEAN1 CASQ2 SIT1
IQCF1 HFM1 SULT6B1 CAVIN4 TRIM50 LIPF AKNA AVIL PLEK SPAST ANKFN1 MORC4 PDP2 SLC23A2 RTL8B KLHDC8B F11 DHRS13 BTBD16 CYP3A7 PBK LRRC8A PRDX4 TIGD4 TMEM145
SLC1A7 MUSK OR7C1 CIB1 REG1B ASB12 PPY TLR2 PENK CSDC2 RINL CTNNAL1 BOK FERMT3 ZSCAN29 TIMP1 ITGA3 CYTH4 ANXA1 GPR153 GPHA2 GNPDA2 HAS2 PXK ERICH1
HMGCLL1 SDR9C7 SYT6 ARRDC5 SPOCK1 COL15A1 SCRN1 ATPSCKMT RTL8C NRG2 PRPS1L1 WDFY3 SLC25A25 MAVS BAIAP2L2 TAF4B PLCE1 ZDHHC22 ARHGEF15 LOC101929327 ETNPPL CUX2 MAB21L1 TCAF2 GPR141
GRID2IP MBD5 MORN2 OR2T6 MICAL3 OTOP3 NINJ2 ENPEP ABCC12 GLB1L MBD4 CAPN5 TAS1R3 NFATC1 FOXJ1 PAPPA2 EBF3 CCR2 TMEM39A WBP2NL MEI4 TMEM181 LINGO4 TJP3 CD48
ATOH1 ERICH6B FXYD4 ART3 GLI1 PRSS21 GK2 MSL1 ABCA4 DPY19L4 PLBD2 SLC38A10 NAA30 ADAMTS3 RGS9BP GULP1 TMEM52 BEND3 CAMK2D CCDC121 SPP1 R3HDML TLN1 GBE1 ZDHHC12
ACTR5 VPS51 HAPLN2 GOLGA4 C6orf118 GIPC2 PLEKHG2 CDR2 KRT26 KRTDAP ANKRD22 HHATL FBXO3 ACRV1 PCDH9 FFAR4 DNMT3B PGPEP1L KCNH2 ZNF276 SREBF1 HERPUD1 DDR1 OAS1 SGO2
PDGFRL MAPK6 FHOD3 NRG4 KLHL25 TCF21 UBXN10 TRIM42 PADI2 SLC8A3 CACNG4 DERL3 TTC36 CHD7 SLC16A3 SOX13 LRR1 STK36 ADAMTS5 FGF23 OR10V1 MYO10 CFAP126 TKT KLK6
GABRG1 CFAP263 C1orf146 FGF8 GNGT1 DDX17 MXRA8

Gene list: superficial stratum of S
